Organism: Candida albicans SC5314
Source: Gene Ontology annotations
Aspect: cellular component
Evidence codes: IBA biological aspect of ancestor

Genes annotated directly (2):
- CAALFM_CR04160CA: part of, IBA
- CAALFM_CR08940WA: part of, IBA

GO term: tRNA (m1A) methyltransferase complex
A protein complex involved in the catalysis of the formation of the modified nucleotide 1-methyladenosine (m1A) in tRNA. In yeast, it is a heterotetramer of two subunits, Gcd10p and Gcd14p, while in bacteria and archaea it is a homotetramer.
Identifier: GO:0031515
Parent terms: is a tRNA methyltransferase complex
